# Laryngeal Neoplasms

Organism: Homo sapiens
Source: miEAA, HMDD precursor

microRNAs (51):
hsa-let-7a-5p, hsa-mir-1-1, hsa-mir-1-2, hsa-mir-106b, hsa-mir-10a, hsa-mir-1225, hsa-mir-125b-1, hsa-mir-125b-2, hsa-mir-1264, hsa-mir-1265, hsa-mir-1277, hsa-mir-1287, hsa-mir-1291, hsa-mir-130a, hsa-mir-133a-1, hsa-mir-133a-2, hsa-mir-144, hsa-mir-145, hsa-mir-155, hsa-mir-15a, hsa-mir-16-1, hsa-mir-16-2, hsa-mir-192, hsa-mir-193b, hsa-mir-195,
hsa-mir-203a, hsa-mir-205, hsa-mir-206, hsa-mir-20b, hsa-mir-21, hsa-mir-210, hsa-mir-214, hsa-mir-221, hsa-mir-24-1, hsa-mir-24-2, hsa-mir-27a, hsa-mir-27b, hsa-mir-31, hsa-mir-33a, hsa-mir-34a, hsa-mir-34c, hsa-mir-373, hsa-mir-375, hsa-mir-378a, hsa-mir-384, hsa-mir-422a, hsa-mir-486-1, hsa-mir-487a, hsa-mir-657, hsa-mir-708,
hsa-mir-93
